# Nectrostatin-1 (Nec-1 inactive analog)

Organism: Homo sapiens
Source: DSigDB
Evidence: kinase inhibitor profiling, MRC panel

Targets (1):
- MAP2K1 (mitogen-activated protein kinase kinase 1): -2.0% of control activity at 1.00uM; 2.0% of control activity at 10.00uM
